Gene list: PC(22:5(7Z,10Z,13Z,16Z,19Z)/24:1(15Z))
Species: Homo sapiens
Database: Harmonizome dataset HMDB Metabolites of Enzymes
Link: http://www.hmdb.ca/metabolites/HMDB08717
Set type: metabolite
Association: protein-metabolite associations by manual literature curation
Measurement: association by literature curation

Genes (77):
CEPT1, PITPNB, ATP8A2, PLA2G3, BDH1, PLA2G15, PLA2G1B, PLA2G12A, PEBP1, ATP8B2, ATP8B1, LPCAT3, ATP10D, PITPNM3, PLSCR1, PLA2G2E, LYPLA2, PLA2G4A, ABCB4, PLTP, PCTP, CHPT1, ATP8B4, ATP11B, PLA2G4E,
SGMS2, PLA2G6, ATP10B, PLSCR3, PLA2G2C, ATP8B3, PLA2G12B, ATP9A, PLSCR2, APOA5, PLA2G4B, PLA2G4D, MOGAT2, PLB1, PCYT1A, CHKA, PNPLA6, LRAT, ATP8A1, PLA2G4F, PLA2G4C, PLD1, ARFGAP1, PITPNA, LPCAT1,
LYPLA1, PLD6, ATP10A, LCAT, ATP11A, PLD4, PLD2, PLA2G10, PEMT, PITPNM2, PLSCR5, PTDSS1, PEBP4, SGMS1, PCYT1B, PITPNM1, PLA2G5, PLD3, SCGB1A1, PLA2G2F, LPCAT2, PLA2G2A, PLSCR4, PLA2G2D, PLCD3,
CLC, ATP11C
